Pre module, Blood
Homo sapiens, singleCellBase

Papers: Identification of cell surface markers and establishment of monolayer differentiation to retinal pigment epithelial cells
Tissue: Blood

Markers, PMID 32231223 (6):
BEST-1 MITF PMEL RLBP1 RPE65 TYR
